microRNA set: NONHSAG038617
Species: Homo sapiens
Database: miEAA, NPInter mature

microRNAs (22):
hsa-miR-16-1-3p hsa-miR-195-3p hsa-miR-200b-5p hsa-miR-200c-3p hsa-miR-296-3p hsa-miR-378a-5p hsa-miR-378b hsa-miR-378c hsa-miR-378d hsa-miR-378e hsa-miR-378f hsa-miR-378h hsa-miR-378i hsa-miR-379-3p hsa-miR-422a hsa-miR-429 hsa-miR-490-3p hsa-miR-493-5p hsa-miR-495-3p hsa-miR-5688 hsa-miR-760 hsa-miR-9-5p
